Organism: Homo sapiens
Source: ChEA3 tissue library, retina
Content: genes co-expressed with the factor in samples of this tissue

Co-expressed genes (300):
FAM171A1, NFATC4, ZNF618, THBS3, MDK, RELN, ZNF697, SAXO4, MEST, DBN1, CASP6, FKBP7, MTMR9LP, CTDSP2, FCF1P2, NRM, TRIM46, ZFTA, GBA1LP, NUP210P3, ZNF311, CFAP300, SEPHS1, CNTN5, PHETA1,
PLEKHG4B, DCHS1, PFN4, MACROH2A2, SNCAIP, MAB21L2, GPR161, OR7E7P, ADAMTS13, DOCK1, TEKT2, CCND1, RP11-793H13.10, TLCD4-RWDD3, MED20, RP11-248C1.3, S1PR3, ATOSB, GLYCTK, EFNA4, SLC35B3, GAL3ST4, SMO, PJVK, RP11-488L18.3,
MYD88, PTPRK, CCDC74B, NPY5R, SMTNL1, PCDHB18P, MAPK15, ARHGEF40, HGFAC, TRIM45, NDST4, TMEFF1, HSD17B7P2, TTC29, CNTN3, CHSY3, PRSS45P, ZNF425, SAPCD1, SLITRK5, EFNA5, ADH1A, LOXL3, TENM3, RP4-657E11.10,
GLYATL1P2, TCF7L1, CCNYL1, TMEM80, PHTF1, SPATA18, MMP16, RBM45, E2F8, LRRC66, GLI1, CNTNAP3P1, MARCKSL1, SOX11, MAML1, CCDC152, RP11-524C21.1, AGER, RP11-537E18.1, MBL1P, ATP6V1B1, DLX1, TEAD2, DLX2, HNRNPA0,
LDB1, RPSAP41, CEL, L3MBTL3, SPATA9, ZNF827, PTPRQ, RNF2P1, NKAIN3, AGPAT4, PIGG, PTF1A, FBXL7, COL13A1, PLPP5, ADGRA3, COL2A1, TMEM39B, ABCA11P, ZHX2, SMARCAL1, FOXN4, AC068134.10, SLC10A7, DZIP1,
ANKRD50, RP1-283E3.4, RBM15B, RSPH9, RP11-82K18.2, HSD3BP5, PDCL3P5, TMEM218, ZBTB12, PANX1, AFAP1, RASSF10, FZD5, LGR5, RP13-685P2.8, PXMP2, RP11-1042B17.4, TENM4, PRPS1P2, CDK2AP1, PCDHGA5, FIGNL2, CAVIN4, GPX7, WNT16,
LDAH, TFDP2, RP11-266K4.1, NIPSNAP3A, RP11-274B21.4, SPSB4, C5, TUBB, CNTNAP3P5, DNAH10OS, RP11-142C4.4, IRS1, APAF1, RALGDS, MOSPD3, ERV3-1, FBXW8, EGFEM1P, TAS2R6P, EXTL2, SCUBE3, DYNLT1, FXR1, RP4-730K3.3, PTK7,
WDR86, CALHM4, RP4-740C4.5, C8orf44, XXYLT1, CIBAR1, TMEM81, ATXN7L2, RP11-551L14.7, TMEM131L, CCNA1, GPSM3, PPM1AP1, WDR6, CBX5, RCBTB2, ACTR8, NEURL1B, CCDC28A-AS1, SLC38A4, METAP1D, CXCR4, ADAMTS10, EPHA5, ENPP7P2,
PCDHB12, KIF26B, SPAG17, CKAP4, RP11-488L18.6, LL0XNC01-240C2.1, ATXN7L1, TRIM71, TP53I3, ADH5, CDH6, HAS2, APPL2, ASPRV1, AMOTL1, POU3F1, BCL7A, RPL21P43, PLEKHG5, DTX4, RP11-142C4.5, IGF2BP3, RP11-326C3.16, TSTD3P, PMS2P1,
RP11-551L14.8, KLRA1P, CNIH2, RPL21P23, LEF1, CZIB, FAT4, PYROXD2, PCDHB13, ARHGEF17, PCDH7, RPL6P7, DDAH2, STK38, ARMH1, ASTE1, BTNL2, CSAD, RPA2P3, ABCC10, MARCKS, IL7, RP11-578O24.2, CNTN6, RP3-403A15.1,
TMEM240, TAS2R5, RCN1, PCDHGB3, AK3P3, TTYH3, E2F5, SFRP2, NAP1L1, RPIA, SUFU, NUS1P2, CCNL2, EPHA6, FGF19, PRSS46P, ATOH7, SPIN1, ENKUR, HNRNPA1L2, GLI3, GCNT2P1, RP11-611L7.2, PCDHB19P, MIR1915HG,
EPHB3, DLL1, TMEM198B, PANK1, SUGT1P1, NDUFAF4P3, RP11-22B23.2, MINPP1, MSS51, CTD-2235C13.1, MXRA8, KCNH1, CCDC34, SEMA5A, AKIRIN1P1, NODAL, LRP5, ACTL6A, BHMT, TRIM17, RP11-113D6.3, NRARP, NAALAD2, RP11-98E6.1, SQLE

Transcription factor: GLI2 (GLI family zinc finger 2)
